alpha-N-acetylglucosaminidase activity
Gallus gallus, Gene Ontology annotations

Catalysis of the hydrolysis of terminal non-reducing N-acetyl-D-glucosamine residues in N-acetyl-alpha-D-glucosaminides.

Identifier: GO:0004561
Parent terms: is a hexosaminidase activity
Aspect: molecular function
Evidence codes: IBA biological aspect of ancestor; IEA electronic annotation

Genes annotated directly (1):
- NAGLU (N-acetylglucosaminidase, alpha): enables, IEA; IBA
